# meiotic mismatch repair

Organism: Candidozyma auris
Source: Gene Ontology annotations
Aspect: biological process
Evidence codes: IEA electronic annotation

A system for the identification and correction of base-base mismatches, small insertion-deletion loops, and regions of heterology that are present in duplex DNA formed with strands from two recombining molecules. Correction of the mismatch can result in non-Mendelian segregation of alleles following meiosis.

Genes annotated directly (1):
- B9J08_002051: acts upstream of or within, IEA

Identifier: GO:0000710
Parent terms: is a mismatch repair; is a meiosis I cell cycle process
